Organism: Mus musculus
Source: MSigDB 2026.2.Mm, Mammalian Phenotype Ontology

Members (25):
- Cebpe (CCAAT/enhancer binding protein epsilon)
- Chd7 (chromodomain helicase DNA binding protein 7)
- Ctnnb1 (catenin beta 1)
- Dsg3 (desmoglein 3)
- Dst (dystonin)
- Eda (ectodysplasin-A)
- Elp1 (elongator complex protein 1)
- Fas (Fas cell surface death receptor)
- Fes (Fes proto-oncogene, tyrosine kinase)
- Fign (fidgetin)
- Foxp3 (forkhead box P3)
- Il6st (interleukin 6 signal transducer)
- Itgb2 (integrin beta 2)
- Nfkbiz (nuclear factor of kappa light polypeptide gene enhancer in B cells inhibitor, zeta)
- Plg (plasminogen)
- Rad23b (RAD23 homolog B, nucleotide excision repair protein)
- Sftpc (surfactant associated protein C)
- Slc33a1 (solute carrier family 33 (acetyl-CoA transporter), member 1)
- Snai2 (snail family zinc finger 2)
- Syne1 (spectrin repeat containing, nuclear envelope 1)
- Tgfa (transforming growth factor alpha)
- Tgfb1 (transforming growth factor, beta 1)
- Tom1l2 (target of myb1-like 2 (chicken))
- Trp73 (transformation related protein 73)
- Zfp36 (zinc finger protein 36)

Set: MP_CONJUNCTIVITIS
inflammation of the mucous membrane that lines the inner surface of the eyelids and the front of the eyeball
Exact source: MP:0001852
